DOK3 (Homo sapiens): relations recorded in MSigDB transcription factor motif sets

DOK3 has its expression controlled by CEBPD; MAZ; POU2F1; REPIN1; STAT4; STAT6; TCF12.